# AACUGUG

Organism: Rattus norvegicus
Source: miEAA, miRBase Seed family mature

microRNAs (1):
rno-miR-881-3p
